Organism: Danio rerio
Source: FishEnrichr library Phenotype GeneRIF Predicted zscore
Set type: genes predicted for the term from their co-expression with genes already linked to it

Genes (83):
- aicda (activation induced cytidine deaminase)
- aldh8a1 (aldehyde dehydrogenase 8 family, member A1)
- anxa4 (annexin A4)
- apol1 (apolipoprotein L1)
- arl6ip1 (ARL6 interacting reticulophagy regulator 1)
- cap1 (cyclase associated actin cytoskeleton regulatory protein 1)
- caspa (caspase a)
- ccm2 (CCM2 scaffold protein)
- ccr7 (C-C motif chemokine receptor 7)
- cd79a (CD79a molecule, immunoglobulin-associated alpha)
- cebp1 (CCAAT/enhancer binding protein (C/EBP) 1)
- cebpa (CCAAT enhancer binding protein alpha)
- cfl1l (cofilin 1 (non-muscle), like)
- cnn2 (calponin 2)
- csf3a (colony stimulating factor 3 (granulocyte) a)
- cxcl11.8 (C-X-C motif chemokine ligand 11, tandem duplicate 8)
- cxcl8a (C-X-C motif chemokine ligand 8a)
- cxcr2 (C-X-C motif chemokine receptor 2)
- cxcr4b (C-X-C motif chemokine receptor 4b)
- cyp19a1a (cytochrome P450 family 19 subfamily A member 1a)
- enpp1 (ectonucleotide pyrophosphatase/phosphodiesterase 1)
- entpd1 (ectonucleoside triphosphate diphosphohydrolase 1)
- erg (ETS transcription factor ERG)
- fgf23 (fibroblast growth factor 23)
- fgf5 (fibroblast growth factor 5)
- fli1rs (Fli-1 proto-oncogene, ETS transcription factor-related sequence)
- gadd45aa (growth arrest and DNA damage inducible alpha a)
- ghsra (growth hormone secretagogue receptor a)
- gpr132b (G protein-coupled receptor 132b)
- gpr183a (G protein-coupled receptor 183a)
- gpr84 (G protein-coupled receptor 84)
- havcr1 (hepatitis A virus cellular receptor 1)
- ifng1r (interferon gamma related)
- il1b (interleukin 1, beta)
- il6 (interleukin 6 (interferon, beta 2))
- il6r (interleukin 6 receptor)
- il7r (interleukin 7 receptor)
- klf2b (KLF transcription factor 2b)
- loxl3b (lysyl oxidase like 3b)
- mcu (mitochondrial calcium uniporter)
- mmp25b (matrix metallopeptidase 25b)
- mpx (myeloid-specific peroxidase)
- myb (MYB proto-oncogene, transcription factor)
- myd88 (MYD88 innate immune signal transduction adaptor)
- neurog3 (neurogenin 3)
- nherf1a (NHERF family PDZ scaffold protein 1a)
- nme2b.1 (NME/NM23 nucleoside diphosphate kinase 2b, tandem duplicate 1)
- notch2 (notch receptor 2)
- npsn (nephrosin)
- pdcd2 (programmed cell death 2)
- pik3cd (phosphatidylinositol-4,5-bisphosphate 3-kinase, catalytic subunit delta)
- pitpnaa (phosphatidylinositol transfer protein, alpha a)
- pmaip1 (phorbol-12-myristate-13-acetate-induced protein 1)
- poc1b (POC1 centriolar protein B)
- ponzr1 (plac8 onzin related protein 1)
- psmd10 (proteasome 26S subunit, non-ATPase 10)
- pth1b (parathyroid hormone 1b)
- pth4 (parathyroid hormone 4)
- rasgrp4 (RAS guanyl releasing protein 4)
- rgs2 (regulator of G protein signaling 2)
- rnf152 (ring finger protein 152)
- rpl3 (ribosomal protein L3)
- runx1 (RUNX family transcription factor 1)
- runx3 (RUNX family transcription factor 3)
- scinlb (scinderin like b)
- selp (selectin P)
- slc7a7 (solute carrier family 7 member 7)
- snx5 (sorting nexin 5)
- socs1a (suppressor of cytokine signaling 1a)
- spast (spastin)
- spi1b (Spi-1 proto-oncogene b)
- tbx15 (T-box transcription factor 15)
- tcf7 (transcription factor 7)
- tfec (transcription factor EC)
- tfpi2 (tissue factor pathway inhibitor 2)
- tgfb1b (transforming growth factor, beta 1b)
- tnfa (tumor necrosis factor a (TNF superfamily, member 2))
- tnfb (tumor necrosis factor b (TNF superfamily, member 2))
- tnfrsf1a (tumor necrosis factor receptor superfamily, member 1a)
- tnni1a (troponin I type 1a (skeletal, slow))
- trpv1 (transient receptor potential cation channel, subfamily V, member 1)
- wasb (WASP actin nucleation promoting factor b)
- zap70 (zeta chain of T cell receptor associated protein kinase 70)

Gene set: defense response to Gram-negative bacterium
